# Glucocorticoid deficiency

Organism: Homo sapiens
Source: Enrichr library DisGeNET
Set type: genes associated with a disease
Resource: https://www.disgenet.org

Genes (14):
- AAAS (aladin WD repeat nucleoporin)
- CYP2B6 (cytochrome P450 family 2 subfamily B member 6)
- FGD1 (FYVE, RhoGEF and PH domain containing 1)
- G6PC1 (glucose-6-phosphatase catalytic subunit 1)
- HSD17B6 (hydroxysteroid 17-beta dehydrogenase 6)
- MC1R (melanocortin 1 receptor)
- MC2R (melanocortin 2 receptor)
- MRAP (melanocortin 2 receptor accessory protein)
- NNT (nicotinamide nucleotide transhydrogenase)
- POMC (proopiomelanocortin)
- STAR (steroidogenic acute regulatory protein)
- TSHR (thyroid stimulating hormone receptor)
- TXNRD1 (thioredoxin reductase 1)
- TXNRD2 (thioredoxin reductase 2)
